Transcription factor: ZBTB32 (zinc finger and BTB domain containing 32)
Species: Homo sapiens
Database: ChEA3 tissue library, adipose
Content: genes co-expressed with the factor in samples of this tissue

Co-expressed genes (300):
RFX4, RP11-434D12.1, TMEM191A, PHF24, ADAD2, PKD1L3, GS1-259H13.13, RP11-206L10.8, IQCH, FXYD6-FXYD2, RP11-195F19.5, YPEL4, PCBP2, ANG, LIAT1, COCH, ERVK3-1, CNTN4, C14orf93, FAM161B, E2F4, CTD-2547E10.6, RP11-613H2.1, YTHDF3, RP4-777O23.3,
PFN1P3, STRIP1, UBE2L2, ASRGL1, OR52H2P, GPR79P, RP11-404P21.9, ENPP7P3, RP11-343C2.7, ENPP7P4, ANKRD18CP, CTC-295J13.3, ALPI, MRPL35P3, DEFB109B, PPP1R2P1, C3orf85, CEACAM20, GLUD1P6, RP11-55J15.2, CYP4A26P, FAM25A, SPINK7, RP11-474N8.9, HCG22,
AC092835.2, CPLX3, CEP164P1, CYP4A27P, RP11-84A14.6, RP11-672F9.1, RP11-15B24.3, RP11-123K3.4, AC005779.2, UGT2B17, AF001550.9, AC004381.8, RP11-157L3.6, COX7BP2, DPPA2P4, RP11-6B6.3, KRTAP5-2, RP11-403I13.4, APOA4, KCNK4, MRPL42P4, CTD-2285G11.1, RP11-433C9.3, SRP54-AS1, H3P4,
RP11-343C2.9, RP11-403I13.9, CLVS2, SMURF2P1, RP11-303G3.6, CALML3, RAB40AL, TRGV1, SERTM2, RPS10P14, ANTXRLP1, SPTLC1P1, OR6F1, SLC39A12, RP4-614O4.11, RP3-465N24.5, CTD-2666L21.1, ZCCHC12, GRM5, HNRNPA1P7, FAM3D, ZNF705A, RP11-508N22.9, LGALS9DP, RP3-391O22.3,
RP11-157F24.1, RP11-193F5.4, RP11-605P22.1, RFPL1, RP11-586K12.13, DASS-23B5.1, AC144568.4, SIGLEC22P, FSTL5, PFN1P4, RP1-37E16.12, PGBD4P3, HMGN2P38, CCDC196, GLUD1P2, CTD-2313N18.7, ZP3RP, PARP4P3, RP11-382B18.5, AC000095.12, LY6D, CTXN2, RP11-407P15.1, XX-FW81066F1.2, RP11-885B4.2,
ENPP7P1, FAM91A1, LINC00674, PDE4DIPP4, RP11-392E22.5, HSFY2, CTD-2207L17.1, RPL13P6, BMS1P7, RNY4P13, SI, DEFB109A, SMIM26, DDN, SERPINA15P, RP11-402G3.5, IFITM4P, DUXAP8, KRT18P12, RP11-741G21.1, CSPG4P5, NBPF5P, RP11-77K12.5, FAM25BP, AC007272.3,
ARSLP1, TDH, DEFA6, RP13-210D15.4, RP11-23J9.6, RP11-454P7.3, TMEM258, CCDC150P1, RP11-697N18.3, CHRM1, AP005242.1, LCT, INHCAP, CA7, AC025263.3, MGAM2, CDH9, RP11-402G3.3, AC016582.2, UPK1A, RP11-100G15.12, EEF1DP2, SCAMP1, GIMD1, KIZ,
RPL23AP11, RP11-74C1.2, BRINP3, PTP4A1P6, RPS21P4, RP11-1223D19.2, TMEM238L, RP11-23J9.7, RP13-210D15.9, DEFB131A, RP11-330M2.4, GLYCAM1, ANKRD62P1, BMS1P4, CLCA4, RP11-307N16.6, AC007389.1, RP11-64D22.5, RP11-401E9.3, PRSS51, KCNJ4, OR2A4, RP11-1223D19.1, PTMAP4, RPL7P42,
ALPP, RP11-505K9.4, RP5-937E21.8, AC007228.8, RP11-848G14.2, CD99P1, MIPEPP3, SMIM2, AGAP13P, HMGN2P27, AC055876.1, RPSAP41, NDP, ACSM5P1, CATSPERZ, RP11-145E5.5, ABCB1, RP11-96L14.7, ST3GAL1P1, RP11-425L10.1, CKS1BP7, ACSM4, PFN1P6, BMS1P17, LDC1P,
GJA9, RNASE7, MS4A15, UBE2Q2P6, RP11-119D9.4, AC009120.3, UGT2B7, LA16C-60H5.7, GCSHP3, TRIM31, CFAP47, RP11-119J18.1, NUS1P2, ANOS2P, CDX1, RP11-686G8.1, ACMSD, RP11-213G2.1, SLC17A6, LMAN1L, WASHC2FP, AC073464.7, LYPD8, TRIM26BP, TPTE2P5,
RP11-231C14.6, SCNN1G, PPP1R2P4, RPL23AP64, RP11-204M4.2, BP-2171C21.2, KRT18P60, CCDC175, DEFB109D, RP11-553K23.2, LRRC7, AC130709.1, CH17-270A2.2, NR2E3, RFPL2, RSU1P2, SPDYE18, RPL23AP34, RP11-58C22.1, FAM238A, EVX1, RP4-533D7.3, HMGN2P35, TMEM191B, RP11-113C12.4,
RPL23AP53, FAM187B2P, RP3-511B24.5, PPP1R2, RP11-403F21.4, ANKFN1, CTNNA2, RNASE3, CCDC192, OR51B5, ZNF705EP, PARP16, RP11-727A23.1, VPS11, RP11-262H14.11, RP11-481L19.3, RP11-322N21.2, RP11-1221G12.2, KHDRBS2, OR3A3, RP11-506B6.7, FAM91A3P, KCNC2, RP11-403P17.5, MBL3P
